# TADA3

Organism: Homo sapiens
Source: miEAA, miRTarBase mature

microRNAs (20):
- hsa-miR-524-5p
- hsa-miR-548aa
- hsa-miR-548ap-3p
- hsa-miR-548ac
- hsa-miR-548z
- hsa-miR-557
- hsa-miR-548bb-3p
- hsa-miR-26b-5p
- hsa-miR-4274
- hsa-miR-520d-5p
- hsa-miR-548t-3p
- hsa-miR-140-3p
- hsa-miR-4325
- hsa-miR-7703
- hsa-miR-507
- hsa-miR-4704-3p
- hsa-miR-548h-3p
- hsa-miR-186-5p
- hsa-miR-497-3p
- hsa-miR-548d-3p
